Organism: Homo sapiens
Source: miEAA, GO Annotations indirect mature

microRNAs (104):
hsa-miR-6833-5p, hsa-miR-424-5p, hsa-miR-7154-5p, hsa-miR-301b-3p, hsa-miR-454-3p, hsa-miR-27a-3p, hsa-miR-4761-5p, hsa-miR-1273h-3p, hsa-miR-6734-3p, hsa-miR-494-3p, hsa-miR-33a-5p, hsa-miR-8063, hsa-miR-519c-3p, hsa-miR-1-5p, hsa-miR-301a-3p, hsa-miR-153-5p, hsa-miR-3667-3p, hsa-miR-487a-3p, hsa-miR-19b-3p, hsa-miR-16-2-3p, hsa-miR-520d-5p, hsa-miR-3149, hsa-miR-3658, hsa-miR-664b-3p, hsa-miR-26b-3p,
hsa-miR-8060, hsa-miR-4635, hsa-miR-128-3p, hsa-miR-652-3p, hsa-miR-4804-3p, hsa-miR-30a-5p, hsa-miR-3666, hsa-miR-4781-3p, hsa-miR-567, hsa-miR-299-3p, hsa-miR-4295, hsa-miR-15b-5p, hsa-miR-192-5p, hsa-miR-524-5p, hsa-miR-497-5p, hsa-miR-382-3p, hsa-let-7b-5p, hsa-miR-3190-3p, hsa-miR-561-3p, hsa-miR-148b-3p, hsa-miR-101-3p, hsa-miR-675-3p, hsa-miR-137-3p, hsa-miR-548e-5p, hsa-miR-3690,
hsa-miR-4771, hsa-miR-200a-3p, hsa-miR-607, hsa-miR-1250-3p, hsa-miR-4729, hsa-miR-877-3p, hsa-miR-4491, hsa-miR-519b-3p, hsa-miR-578, hsa-miR-130b-3p, hsa-miR-92a-3p, hsa-miR-579-3p, hsa-miR-26b-5p, hsa-miR-500a-5p, hsa-miR-4719, hsa-miR-320a-3p, hsa-miR-98-5p, hsa-miR-451b, hsa-miR-16-5p, hsa-miR-526b-5p, hsa-miR-195-5p, hsa-miR-1298-5p, hsa-miR-5696, hsa-miR-582-5p, hsa-miR-484,
hsa-miR-302c-5p, hsa-miR-182-5p, hsa-miR-130a-3p, hsa-miR-195-3p, hsa-miR-519a-3p, hsa-miR-4698, hsa-miR-26a-5p, hsa-miR-7844-5p, hsa-miR-3166, hsa-miR-141-3p, hsa-miR-19a-3p, hsa-miR-1206, hsa-miR-297, hsa-miR-495-5p, hsa-miR-4657, hsa-miR-1305, hsa-miR-7-5p, hsa-miR-6838-5p, hsa-miR-3613-5p, hsa-miR-15a-5p, hsa-miR-9-5p, hsa-miR-29b-3p, hsa-miR-3678-3p, hsa-miR-154-3p, hsa-miR-6853-3p,
hsa-miR-4638-3p, hsa-miR-510-3p, hsa-miR-30e-5p, hsa-miR-4720-3p

microRNA set: protein localization to lipid droplet (GO:1990044)
